Organism: Mus musculus
Source: Enrichr library Allen Brain Atlas
Set type: genes expressed above or below the brain average in a brain structure
Resource: http://www.brain-map.org/

Up-regulated or higher (301):
Abhd15, Acsl1, Acsl6, Actg2, Adrb1, Afap1l1, Aggf1, Ak2, Amdhd1, Amigo1, Amn1, Ankrd22, Antxrl, Apba3, Apol6, Arfgef1, Arhgap32, Arhgef3, Atg4c, Atp1a1, Atp2b2, Atp8b2, Atpaf2, Atxn1, Atxn7l1,
Bcas2, Becn1, Bend5, Bhlhe40, Bnip3, C11ORF57, C17ORF59, C3ORF14, Cacnb4, Cacng2, Calhm2, Camk1g, Camk2g, Casz1, Cbx6, Ccdc121, CCL13, CCL21, Cd34, Cd79b, Cdc25b, Cdh12, Cdipt, Cdkl5, Cdkn1b,
Cecr2, Cenpb, Chmp4c, Chmp7, Chrm3, Clk3, Clrn1, Clstn2, Cnot7, Coq9, Cul3, Cux2, Cyfip2, Cyrib, Dcaf6, Dcbld2, Ddx25, Dennd5b, Dkk2, Dkkl1, Dll4, Dlst, Drp2, Dusp3, Dync2i1,
E2f8, Efna5, Egfl7, Elp2, Ephb6, F8, Faf2, Fbxl2, Fbxl3, Ferry3, Fhod3, Flrt1, Flt3l, Flvcr1, Foxa3, Gale, Gask1b, Gba2, Gfra2, Gins1, Gipc1, Gnl1, Gpa33, Gpank1, Gpcpd1,
Gpr176, Grip2, Grm3, H1f6, Has2, Hddc3, Hdlbp, Herpud1, Hes5, Hhipl1, Hip1r, Hmgcr, Hoxc12, Hs3st2, Ibsp, Ide, Ier5, Igfbp4, Igsf9b, Il17a, Il17ra, Inf2, Insm2, Irgq, Itgav,
Itgb3, Kcnh5, Kcnh7, Kcnq5, Kcnt2, Kdm2a, KIAA1715, Klhl28, Klk9, Krt80, Lasp1, Lpar5, Lratd2, Lrp1, Ly6e, Lzic, Mad2l2, Mapk10, Lpcat4, Meis3, Hgf, Mib1, Mical2, Mical3, Mllt3,
Mmgt1, Mmp17, Mnx1, Mras, Mrpl48, Mrps34, Msh5, Mtpn, Myh4, Myl4, Myo5a, Myrip, Ncf2, Ndfip2, Ndufv2, Nek6, Nme4, Nr4a1, Nsd1, Ntm, Ntn4, Nudt4, Oasl2, Oip5, Or10j5,
OR13C8, OR1S1, Or2b11, Osbpl3, Pak5, Pamr1, Pcdha12, Pcdhb12, Pcdhb4, Pdlim1, Pex11a, Pex12, Phyh, Pigw, Pik3r1, Pip4k2a, Pip5k1a, Pip5k1c, Pir, Pitx3, Plcg1, Pld4, Plpp7, Pmpca, Pomgnt1,
Pop4, Ppfia3, Ppid, Ppm1l, Ppme1, Ppp1ca, Ppp1r16b, Ppp6r1, Ppt1, Prickle1, Prkcb, Psd3, Psme4, Psmf1, Ptbp1, Ptn, Ptpn14, Ptpn2, Ptprs, Qtman, Rab11fip4, Rapgef1, Rbm18, Rftn2, Rgr,
Rhobtb2, Rimbp2, Rin2, Rmnd5a, Rnf24, Rnf8, Rock2, Rorb, Rpap3, Rxfp2, Satb1, Satb2, Scn1b, Setd3, Sfrp5, Sgtb, Sh3bp5l, Slc25a35, Slc31a2, Slc60a1, Slc7a1, Smap1, Smarcc2, Smpd1, Sntg1,
Snx25, Soat2, Sorcs1, Sox8, Spire1, Spock1, Stac2, Stk35, Strbp, Stx1b, Sulf2, Sun1, Syt13, Sytl2, Tanc2, Tbc1d30, Tesmin, Tfam, Ticam2, Tmem167, Tmem33, Tmem44, Tnfsf18, Tnpo2, Trak2,
Trio, Tspan11, Ttc14, Ttc7, Ubxn6, Unc45a, Uxs1, Vmp1, Vps13b, Vps26c, Vps29, Wdr4, Wdr5, Wee1, Wipf2, Wnt10a, Wnt9a, Yipf1, Zbed3, Zbtb45, Zfp260, Zfp281, Zfp523, Zkscan2, Zmiz2,
Zyg11a

Down-regulated or lower (300):
Kcnd3, Kdelr2, Slc39a12, Sgpp1, P2ry10, Irf1, Nlrc3, C1ORF53, Suv39h2, Or4m1, Shh, Zcchc12, Eml6, Slc17a6, Nr2e3, Plxdc2, Glo1, Atf3, Slc5a3, Asb15, Ppp1r27, Or4c3, Dnai7, TAS2R7, Fxyd3,
Zbtb49, Plk3, Gfra1, Col5a2, Itga2, Masp2, Cacng5, Grb10, C16ORF62, Mycbpap, Timp3, Pts, Selenov, Igf2, Foxa1, Gemin4, Lctl, Cd300lg, Gabrq, Pcsk6, Necab2, Pla2g4a, Tspan4, C5ORF63, Ebf3,
Tnip3, Vsig1, Ppih, Isoc1, Elmo3, Mlana, Col9a1, Mustn1, Gch1, Abcg2, Hsd17b2, Tfpi, Tacr3, Cd200r1, TAS2R1, Slc6a11, Oprm1, C12ORF66, Ccdc106, Sebox, Prlhr, Slc13a3, Gal, Tmem171, Lgals8,
Efhd1, Cd5l, Fgfr1, Impg1, Nubpl, Elmo1, Oit3, Inpp4b, Slc45a2, Dlk1, Adcy7, Vat1l, Slc41a3, Limd1, Cdh23, Trmt11, Mvk, Itgb6, Dppa4, Cblif, Ngb, Zfp423, Baiap3, Lhfpl3, ZNF208,
Nr2f2, Npbwr1, LOC101929327, Htr2c, Mlc1, Tas2r142-ps5, Gmps, Sparc, Slc2a4, Scand1, Cdc42ep5, Cmtm8, Ece2, Foxf1, Syn3, Nts, Spata13, Klhl34, Mgp, Rbp1, Amdhd2, Birc5, Entpd2, Tafa4, Zcchc4,
Vpreb3, Pdk4, Sall3, Atp11a, C21ORF62, Tmub1, Wfdc5, Zfp879, Hoxb13, Dsp, Cmbl, Tcea3, Accs, Pbld1, Amy2b, Hsd3b7, Vangl2, Vav1, Wdr25, Glb1l3, Isl1, Zfp618, Slamf7, Carhsp1, Spint2,
Mospd1, Rbm47, Arl6, Rftn1, Ghr, Rc3h1, Hopx, Samd14, Aqp4, Glra3, Gpc6, Vps4a, Vamp3, Scarb1, Amigo2, Zswim3, Lhx5, Art4, Mmp9, Arhgef40, Dnase2a, Fmnl3, Hdac10, Ctnna3, Cyp2e1,
LGALS9B, Rtel1, Ddc, Tube1, Ezr, Lrrc27, Hck, Mylk, Zng1, Pold2, C1ql2, Npr1, Txnip, Hmgcs2, Nrp2, Snx22, Tulp4, Snx20, SULT1C3, Nell1, Pcdhb1, Gpr171, Cachd1, Tas2r146-ps1, Glud1,
C17ORF74, Folr2, Palb2, Pbx3, Ung, Mep1b, Cd69, LOC730159, Fignl1, Cd44, Slamf9, Map2k3, Peg10, Mageb1, Polk, Atoh1, Cd177, Slc22a5, Dpy19l2, Gpn3, C8ORF37, Smoc1, Calb2, Myc, Il17rb,
Capsl, KIAA1804, Akr1d1, Tnn, Rec8, Nr1h3, Galm, Radil, B3gnt8, Galr1, Plcd1, Cav1, Panx3, Dnajc5g, Rinl, Kcnh8, Cyb561d2, Tmem117, Ttll3, Abhd5, Tmcc3, Ikzf1, Maob, Or10a2, Emg1,
Crybg3, Igsf10, Lrig1, Pag1, Usp18, Zfp521, Col6a6, Ebf4, Edem1, Dnajc19, Ddx3x, Chad, Efl1, Axin1, Adam28, Bpifa1, Btbd16, Gpr62, Iqcf1, Aldh9a1, Otof, Exosc1, UGT2B28, Naglu, Zfp518a,
Ccl11, Smpd2, Tmem176a, C10ORF76, Ythdf2, Notch2, Cln3, Glra1, Clic6, Rasa4, Sox13, Angpt1, Atg7, Dnajc1, Slc22a12, Mettl21a, Eci1, Gtf3c2, Bmp5, Ak4, Slc25a24, Timcc, N4bp2, Eddm3b, Enox2

Set: Primary somatosensory area, trunk, layer 6a
